GO term: alpha-tubulin binding
Species: Rattus norvegicus
Database: Gene Ontology annotations
Description: Binding to the microtubule constituent protein alpha-tubulin.
Identifier: GO:0043014
Synonyms: alpha tubulin binding
Parent terms: is a tubulin binding
Aspect: molecular function
Evidence codes: IBA biological aspect of ancestor; IDA direct assay; IEA electronic annotation; ISO sequence orthology; ISS sequence or structural similarity

Genes annotated directly (17):
- Dnal1 (dynein, axonemal, light chain 1): enables, IBA; ISO
- Wipf3 (WAS/WASL interacting protein family, member 3): enables, IEA
- Sncb (synuclein, beta): enables, IDA PMID:18800064
- Washc1 (WASH complex subunit 1): enables, IEA; ISS; ISO
- Trappc14 (trafficking protein particle complex subunit 14): enables, IEA; IBA; ISO
- Slc6a2 (solute carrier family 6 member 2): enables, IDA PMID:18800064
- Fam110c (family with sequence similarity 110, member C): enables, ISS; IBA; ISO
- Spast (spastin): enables, ISS; ISO
- Bex4 (brain expressed, X-linked 4): enables, ISS; ISO
- Gnas (GNAS complex locus): enables, IDA PMID:17705289
- Ncald (neurocalcin delta): enables, IDA PMID:11964161
- Trpv4 (transient receptor potential cation channel, subfamily V, member 4): enables, IDA PMID:20657843
- Sncg (synuclein, gamma): enables, IDA PMID:18800064
- Tbce (tubulin folding cofactor E): enables, IBA
- Tbcel (tubulin folding cofactor E-like): enables, IBA
- Ppargc1a (PPARG coactivator 1 alpha): enables, IDA PMID:23297307
- Tbcb (tubulin folding cofactor B): enables, IEA

Genes annotated directly: enables, IEA; ISO (11):
Pacrg, Cav3, Eml4, Ttll7, Ino80, Setd2, Enkd1, Fyn, Snca, Arl8b, Hsph1

Genes annotated directly: enables, ISO (16):
Efhc1, Bbs4, Spmip6, Racgap1, Fnta, Dysf, Arl4c, Hdac6, Dip2b, Gja1, Dlec1, Ndel1, Trim36, Ofd1, Taok1, B4galt1
